Organism: Homo sapiens
Source: Enrichr library ARCHS4 TFs Coexp
Set type: genes whose expression correlates most with the named gene across public RNA-seq samples
Resource: http://amp.pharm.mssm.edu/archs4

Genes (299):
MMS19, DMRT3, RP11-49K24.5, DRC1, PGM5P4, IFT70A, RASSF9, CTAGE3P, YES1, ARF1, SLC27A6, RP11-95J11.1, BTBD17, LGI1, FEZF1, HM13, ANAPC13, HDGFP1, CTD-2224J9.8, DMD, SHLD1, HSFX1, IFT27, RHBDL1, ZFP30,
LDHAP1, MAP3K13, KLHL9, PNMA3, MKRN3, BCO1, DCAF16, SEC13, C2orf42, BCRP7, TADA1, RP11-381E24.4, RP3-393P12.1, RPS3AP15, C6orf118, FGF11, OTX2, AC226119.4, POLR1B, MFAP2, ASB7, SRPRA, RP11-504G3.4, PALMD, CCDC40,
NPY5R, ZNF699, EYA4, RPL23AP21, OTUB2, DKKL1, ZNF626, BDH2, CTBP2P8, TVP23C-CDRT4, CDH20, RP11-346J10.2, GMEB2, AC213203.1, ZNF30, MACROH2A2, SRP9, AL049829.1, PRDM16, EPS15, AC090774.2, ENPP7P10, ARPC3P2, RP11-139K1.2, FBXO33,
NEK4, OCLM, AP000344.4, PFKFB4, CFAP126, ID1, TBC1D30, CENPS, CTD-2318O12.1, NEK10, ZNF214, TTC21A, TRIL, RP11-299J3.6, IL17RD, ZNF521, TMEM218, PIGV, MPDZ, SEPHS1P1, AGGF1P10, LRRC63, TM6SF2, TNPO1P3, IFT81,
CNPY4, GTF2IP5, NMU, RAD17, CDH4, ST13P3, CARF, TTYH1, CETN4P, CH17-296N19.1, VAT1L, AMZ2, IFT56, WNT5B, HP1BP3, BOC, HNRNPA3P9, PIERCE2, CTC-421K24.1, CDO1, CRHR1, BET1, GLB1L, ARHGAP5, P3H4,
TMED7, EML1, GBF1, RP11-1277A3.2, ARL6IP1, SUCLG2, XXBAC-BPG111L9.8, INTS8, CHCHD4P5, DYNLT4, WLS, AAAS, TCAF1P1, RP11-231E6.3, TM9SF2, AC006116.22, PLCH1, SETP8, USP38, FAM181A, ZNF8-ERVK3-1, CDON, CFAP70, OSBPL9, ZDHHC17,
PLTP, SLIT2, YIPF3, RP11-164H5.1, PRMT1P1, TRBV26OR9-2, MTARC2, DNAJC27, RPL39P40, TTLL4, COL21A1, CUL7, NRBF2P5, CNTNAP3, HMGN3, ZKSCAN8P1, DENND1A, CTC-471J1.10, RPL35AP31, PPP1R42, FYB2, RPS2P41, BBS4, ASTN1, RASGEF1C,
BUB1, COPB2, RAD17P2, GET1, SLC25A15, LRRN1, RSPO1, RP11-690I21.1, SEC31B, C1orf174, PLS3, DCAF12L2, ZIC3, RP11-106M3.2, TXNDC16, ODAD2P1, RP11-10K17.3, OLFM3, LINGO2, MAGEH1, RCBTB2, UNC50, ILKAP, CDH2, SLC35A5,
DNER, RP6-24A23.6, SP8, MEGF10, RHBDD3, RP11-287D1.3, RPL29P23, RSPO3, GALT, CNTNAP2, TSPAN3, LHFPL6, STT3A, LMLN, PLPP5, MAP2K5, RSPO2, RP11-154P18.2, ZKSCAN8, ST13P11, SEPTIN2, SLC16A13, CFAP77, HEY2, METTL15,
SPA17, GEMIN8P4, BRD3OS, CMKLR2, MORF4L2, IQCH, RP11-266L9.4, INHBC, COPA, THAP10, CACHD1, SEC23IP, HMG20A, PPIL6, DNAJC28, KAZALD1, TMCO1, NAGS, OAZ2, AC009133.23, RP1-102G20.2, FAUP2, SLC38A12, SLC25A24, LRRC42,
RP4-740C4.5, ID3, SEC61A2, TMEM67, COL4A5, SMIM43, CTC-412M14.6, KIAA0319L, ALG1L7P, RAX, WNT3A, TOB2P1, COL4A6, CDRT15P14, RP11-211N8.3, NIPSNAP1, PIGN, RCN1, RAB11FIP2, NELL2, SMS, NDUFS2, SNX24, P4HA1, ZIC4,
TMIE, CNTFR, AKR1E2, UGGT2, ALDH7A1, ENO4, CNTNAP3P2, SEC22A, CETN2, IL11RA, AC019206.1, TPBG, KLHDC8B, MECOM, PIGO, SMIM8, CHST7, SERPINH1P1, CYYR1, RPL19P18, TRH, NPY1R, SETP10, VAMP7

Gene set: WNT8B human tf ARCHS4 coexpression
